Organism: Homo sapiens
Source: Harmonizome dataset DISEASES Experimental Gene-Disease Association Evidence Scores 2025
Set type: disease
Association: gene-disease associations by integrating evidence from experimental studies
Measurement: genetic association by data aggregation from genome-wide association and other genetic association studies

Genes (131):
HLA-DRB1, HLA-DQA1, PSORS1C1, CCHCR1, PSORS1C2, C6orf15, POU5F1, TCF19, HLA-DQB2, HLA-DQA2, HLA-B, HLA-C, EHMT2, ZBTB12, WHR1, TNXB, CYP21A2, C4B, SLC44A4, C2, DXO, CFB, NELFE, C4A, NEU1,
MUC22, BSN, AMIGO3, IP6K1, MST1, GMPPB, APEH, RNF123, FOXP1, HLA-DMA, HLA-DMB, HLA-DPA1, HLA-DOA, HLA-DPB1, BRD2, ATXN2, SH2B3, PHETA1, CUX2, BCL2L11, MICB, MCCD1, ATP6V1G2, DDX39B, LTA,
LST1, LTB, NFKBIL1, TNF, NCR3, BAD, CATSPERZ, FKBP2, PRDX5, PLCB3, RPS6KA4, GPR137, ESRRA, CCDC88B, PPP1R14B, TRMT112, KCNK4, HES5, TNFRSF14, TTC34, PANK4, MMEL1, PRXL2B, PLCH2, CLEC16A,
DACT3, PRKD2, GNG8, PTGIR, CALM3, FKRP, STRN4, SLC1A5, TFF1, UBASH3A, TFF2, TMPRSS3, SLC37A1, RSPH1, DOK6, CD226, RTTN, ACOXL, HLA-DRB5, AQP12A, RNPEPL1, DUSP28, GPR35, CAPN10, AQP12B,
ANKMY1, KIF1A, PPP2R1B, SIK2, ALG9, SLC48A1, HDAC7, ENDOU, RAPGEF3, CD28, INPP5A, NKX6-2, TCF4, BRWD1, PSMG1, PFKFB3, RBM17, IL15RA, IL2RA, SGSM1, KIAA1671, PIWIL3, FLNC, KCP, ATP6V1F,
TNPO3, IRF5, IL21, IL2, BACH2, MAP3K7

Gene list: Cholangitis
A bile duct disease that is an inflammation of the bile duct. (Human Disease Ontology, DOID_9446)
